# mir-467

Organism: Mus musculus
Source: miEAA, miRBase Family precursor

microRNAs (59):
- mmu-mir-669g
- mmu-mir-669p-2
- mmu-mir-467h
- mmu-mir-669k
- mmu-mir-467f
- mmu-mir-466q
- mmu-mir-669a-9
- mmu-mir-467c
- mmu-mir-669m-2
- mmu-mir-669e
- mmu-mir-669a-5
- mmu-mir-669h
- mmu-mir-466f-2
- mmu-mir-466n
- mmu-mir-466d
- mmu-mir-669a-8
- mmu-mir-669j
- mmu-mir-466f-1
- mmu-mir-467g
- mmu-mir-669d
- mmu-mir-669a-6
- mmu-mir-669a-1
- mmu-mir-669d-2
- mmu-mir-669b
- mmu-mir-467a-8
- mmu-mir-669a-12
- mmu-mir-467a-4
- mmu-mir-669o
- mmu-mir-466j
- mmu-mir-467a-3
- mmu-mir-466f-3
- mmu-mir-467a-6
- mmu-mir-466o
- mmu-mir-466h
- mmu-mir-669a-11
- mmu-mir-466m
- mmu-mir-669a-2
- mmu-mir-669i
- mmu-mir-669f
- mmu-mir-466i
- mmu-mir-467b
- mmu-mir-467a-10
- mmu-mir-669a-10
- mmu-mir-467a-2
- mmu-mir-466g
- mmu-mir-467a-9
- mmu-mir-669p-1
- mmu-mir-669a-7
- mmu-mir-669a-3
- mmu-mir-467a-7
- mmu-mir-669c
- mmu-mir-467a-1
- mmu-mir-466l
- mmu-mir-669m-1
- mmu-mir-669l
- mmu-mir-669a-4
- mmu-mir-467d
- mmu-mir-467e
- mmu-mir-467a-5
